Therapeutic Target Database, literature-reported target

Drugs by highest clinical status
Investigative: WO2013110309CA127 (inhibitor)

Function: Metabolic-stress sensing protein kinase that phosphorylates the alpha subunit of eukaryotic translation initiation factor 2 (eIF-2-alpha/EIF2S1) on 'Ser-52' in response to low amino acid availability. Plays a role as an activator of the integrated stress response (ISR) required for adapatation to amino acid starvation. Converts phosphorylated eIF-2-alpha/EIF2S1 either to a competitive inhibitor of the translation initiation factor eIF-2B, leading to a global protein synthesis repression, and thus to a reduced overall utilization of amino acids, or to a translational initiation activation of specific mRNAs, such as the transcriptional activator ATF4, and hence allowing ATF4-mediated reprogramming of amino acid biosynthetic gene expression to alleviate nutrient depletion. Binds uncharged tRNAs (By similarity). Involved in cell cycle arrest by promoting cyclin D1 mRNA translation repression after the unfolded protein response pathway (UPR) activation or cell cycle inhibitor CDKN1A/p21 mRNA translation activation in response to amino acid deprivation. Plays a role in the consolidation of synaptic plasticity, learning as well as formation of long-term memory. Plays a role in neurite outgrowth inhibition. Plays a proapoptotic role in response to glucose deprivation. Promotes global cellular protein synthesis repression in response to UV irradiation independently of the stress-activated protein kinase/c-Jun N-terminal kinase (SAPK/JNK) and p38 MAPK signaling pathways (By similarity). Plays a role in the antiviral response against alphavirus infection; impairs early viral mRNA translation of the incoming genomic virus RNA, thus preventing alphavirus replication (By similarity).
EC number: EC 2.7.11.1
Synonyms: eIF-2-alpha kinase GCN2; KIAA1338; GCN2-like protein; GCN2
Gene: EIF2AK4
Target: Eukaryotic translation initiation factor 2-alpha kinase 4 (EIF2AK4)
